ClinVar Gene-Phenotype Associations
Organism: Homo sapiens
Source: Harmonizome
SNP-phenotype associations curated by ClinVar users from various sources

## Bethlem myopathy
OMIM mapping confirmed by DO. [SN]. (Human Disease Ontology, DOID_0050663)
Genes: COL6A1, COL6A2, COL6A3

## Lymphedema, hereditary, id
Genes: VEGFC

## Myopathy, centronuclear
Genes: DNM2

## Corneal dystrophy Fuchs endothelial 1
Genes: COL8A2

## Heterotopia, periventricular, Ehlers-Danlos variant
Genes: FLNA

## Parathyroid carcinoma
An endocrine gland cancer located_in the parathyroid glands located in the neck. (Human Disease Ontology, DOID_1540)
Genes: CDC73

## Cleidocranial dysplasia, forme fruste, with brachydactyly
Genes: RUNX2

## AMELOGENESIS IMPERFECTA, HYPOMATURATION TYPE, IIA2
Genes: MMP20

## Nemaline myopathy 8
Genes: KLHL40

## Glaucoma 1, open angle, e
Genes: OPTN

## Episodic ataxia type 2
Episodic ataxia type 2 (EA2) is the most frequent form of Hereditary episodic ataxia (EA; see this term) characterized by paroxysmal episodes of ataxia lasting hours, with interictal nystagmus and mildly progressive ataxia. (Orphanet Rare Disease Ontology, Orphanet_97)
Genes: CACNA1A

## Tooth agenesis, selective, 6
Genes: LTBP3

## beta^0^ Thalassemia
Genes: HBB

## Myofibrillar myopathy 1
Genes: DES

## Leukoencephalopathy with vanishing white matter
Genes: EIF2B1, EIF2B2, EIF2B3, EIF2B4, EIF2B5

## Microphthalmia, syndromic 12
Genes: RARB

## Progressive myoclonus epilepsy with ataxia
Genes: PRICKLE1

## Niemann-pick disease, intermediate, protracted neurovisceral
Genes: SMPD1

## Cerebellar ataxia infantile with progressive external ophthalmoplegia
Genes: POLG

## Focal segmental glomerulosclerosis 6
Genes: MYO1E

## Microphthalmia, isolated 7
Genes: GDF3

## Myopathy, centronuclear, 5
Genes: SPEG

## Hypomyelinating leukodystrophy 7
Genes: POLR3A

## Achondrogenesis, type IA
An achondrogenesis that results_in abnormal ossification of the located_in vertebral column or located_in spine. (Human Disease Ontology, DOID_0080054)
Genes: TRIP11

## Cone monochromatism
Genes: OPN1LW

## Asphyxiating thoracic dystrophy 5
Genes: WDR19

## Orthostatic intolerance
Genes: SLC6A2

## Coloboma of optic disc
Genes: PAX6

## Polymicrogyria, bilateral frontoparietal
Genes: ADGRG1

## Nemaline myopathy 10
Genes: LMOD3

